# decreased liver glycogen level

Organism: Mus musculus (genes given as human orthologs)
Source: Harmonizome dataset MPO Gene-Phenotype Associations
Set type: phenotype
Association: gene-phenotype associations from phenotyping studies of knockout mice
Measurement: association by various assays depending on phenotype

less than the normal concentration of a readily converted carbohydrate reserve in liver (Mammalian Phenotype Ontology, MP_0010398)

Genes (16):
- ACTA1 (actin alpha 1, skeletal muscle)
- BCS1L (BCS1 ubiquinol-cytochrome c reductase complex chaperone)
- CAV1 (caveolin 1)
- EPM2AIP1 (EPM2A interacting protein 1)
- FABP3 (fatty acid binding protein 3)
- GBE1 (1,4-alpha-glucan branching enzyme 1)
- GYS2 (glycogen synthase 2)
- IL6ST (interleukin 6 cytokine family signal transducer)
- KLF15 (KLF transcription factor 15)
- MARK3 (microtubule affinity regulating kinase 3)
- MIR122 (microRNA 122)
- NCOR1 (nuclear receptor corepressor 1)
- OPA3 (outer mitochondrial membrane lipid metabolism regulator OPA3)
- OSMR (oncostatin M receptor)
- PLAU (plasminogen activator, urokinase)
- PRKAB2 (protein kinase AMP-activated non-catalytic subunit beta 2)

Link: http://www.informatics.jax.org/searches/Phat.cgi?id=MP:0010398
